Ligand gated ion channels
Homo sapiens, HGNC gene groups

Ligand-gated ion channels (LGICs) are a group of transmembrane ion channel proteins which open to allow ions such as Na +, K +, Ca 2+, or Cl - to pass through the membrane in response to the binding of a chemical messenger (i.e. a ligand ), such as a neurotransmitter.  These proteins are typically composed of at least two different domains: a transmembrane domain which includes the ion pore, and an extracellular domain which includes the ligand binding location (an allosteric binding site). This modularity has enabled a 'divide and conquer' approach to finding the structure of the proteins (crystallising each domain separately). The function of such receptors located at synapses is to convert the chemical signal of presynaptically released neurotransmitter directly and very quickly into a postsynaptic electrical signal. Many LGICs are additionally modulated by allosteric ligands, by channel blockers, ions, or the membrane potential. LGICs are classified into three superfamilies which lack evolutionary relationship: Cys-loop receptors, Ionotropic glutamate receptors and ATP-gated channels.

Identifier: HGNC group 161
Parent terms: subgroup of Ion channels by gating mechanism
Child terms with annotated genes: 5-hydroxytryptamine receptors, ionotropic (HTR3) (5); Cholinergic receptors nicotinic subunits (CHRN) (16); Zinc activated channels (ZACN) (1); Sodium channels epithelial (SCNN) (4); Purinergic receptors P2X (P2RX) (7); Glutamate ionotropic receptors (GRI) (18); Acid sensing ion channel subunits (ASIC) (5); Inositol 1,4,5-triphosphate receptors (ITPR) (3); Gamma-aminobutyric acid type A receptor subunits (GABR) (19); Glycine receptors (GLRA, GLRB) (5)

5-hydroxytryptamine receptors, ionotropic (HTR3) (5):
- HTR3B (5-hydroxytryptamine receptor 3B)
- HTR3A (5-hydroxytryptamine receptor 3A)
- HTR3C (5-hydroxytryptamine receptor 3C)
- HTR3E (5-hydroxytryptamine receptor 3E)
- HTR3D (5-hydroxytryptamine receptor 3D)

Cholinergic receptors nicotinic subunits (CHRN) (16):
- CHRNA1 (cholinergic receptor nicotinic alpha 1 subunit)
- CHRNA10 (cholinergic receptor nicotinic alpha 10 subunit)
- CHRNA2 (cholinergic receptor nicotinic alpha 2 subunit)
- CHRNA3 (cholinergic receptor nicotinic alpha 3 subunit)
- CHRNA4 (cholinergic receptor nicotinic alpha 4 subunit)
- CHRNA5 (cholinergic receptor nicotinic alpha 5 subunit)
- CHRNA6 (cholinergic receptor nicotinic alpha 6 subunit)
- CHRNA7 (cholinergic receptor nicotinic alpha 7 subunit)
- CHRNA9 (cholinergic receptor nicotinic alpha 9 subunit)
- CHRNB1 (cholinergic receptor nicotinic beta 1 subunit)
- CHRNB2 (cholinergic receptor nicotinic beta 2 subunit)
- CHRNB3 (cholinergic receptor nicotinic beta 3 subunit)
- CHRNB4 (cholinergic receptor nicotinic beta 4 subunit)
- CHRND (cholinergic receptor nicotinic delta subunit)
- CHRNE (cholinergic receptor nicotinic epsilon subunit)
- CHRNG (cholinergic receptor nicotinic gamma subunit)

Zinc activated channels (ZACN) (1):
ZACN

Sodium channels epithelial (SCNN) (4):
SCNN1A, SCNN1B, SCNN1D, SCNN1G

Purinergic receptors P2X (P2RX) (7):
- P2RX1 (purinergic receptor P2X 1)
- P2RX2 (purinergic receptor P2X 2)
- P2RX3 (purinergic receptor P2X 3)
- P2RX4 (purinergic receptor P2X 4)
- P2RX5 (purinergic receptor P2X 5)
- P2RX6 (purinergic receptor P2X 6)
- P2RX7 (purinergic receptor P2X 7)

Glutamate ionotropic receptors (GRI) (18):
GRIK5, GRIN3A, GRIK2, GRIN1, GRIN2B, GRIA4, GRIA1, GRIK4, GRID2, GRIN2A, GRIK1, GRID1, GRIN2D, GRIK3, GRIN3B, GRIA3, GRIN2C, GRIA2

Acid sensing ion channel subunits (ASIC) (5):
- ASIC1 (acid sensing ion channel subunit 1)
- ASIC5 (acid sensing ion channel subunit family member 5)
- ASIC3 (acid sensing ion channel subunit 3)
- ASIC2 (acid sensing ion channel subunit 2)
- ASIC4 (acid sensing ion channel subunit family member 4)

Inositol 1,4,5-triphosphate receptors (ITPR) (3):
- ITPR2 (inositol 1,4,5-trisphosphate receptor type 2)
- ITPR3 (inositol 1,4,5-trisphosphate receptor type 3)
- ITPR1 (inositol 1,4,5-trisphosphate receptor type 1)

Gamma-aminobutyric acid type A receptor subunits (GABR) (19):
GABRD GABRB1 GABRA4 GABRA2 GABRA1 GABRP GABRR3 GABRR1 GABRG3 GABRE GABRA6 GABRG1 GABRG2 GABRQ GABRR2 GABRB2 GABRA5 GABRA3 GABRB3

Glycine receptors (GLRA, GLRB) (5):
GLRA1 GLRA2 GLRA3 GLRA4 GLRB
